Organism: Homo sapiens
Source: TFLink, small- and large-scale evidence

Targets (362):
DHRS13, CREBL2, BCL6, NOSIP, LRGUK, CHST10, SOX5, INTS13, KMO, LONRF3, DCLRE1B, H6PD, LRRC36, ZMIZ1, ISG20L2, FGF13, PFN2, TMEM176B, CAMK2N1, TGFB3, NAALADL2, PRTN3, ZNF581, PITX3, GSDMA,
PKLR, STPG1, MECOM, HIP1R, KRTAP1-3, CROCC, CDC123, TLE4, TTI2, ZC3H4, HOXB6, ALG3, TIMM17A, SPACDR, CD28, FYB1, GAD1, COTL1, TNFSF10, TCTN3, SIRT4, PGA5, NAV2, CES3, WASF1,
ATP6V1G2, CCNB2, EIF2S3, RTN3, CUEDC2, AKR1B10, P2RX3, EGR3, KLHL31, NFKBIE, SCNN1B, SNAPIN, DIP2A, ADD1, MDGA1, CCDC144NL, ARHGAP25, ABHD16A, PGA3, EFHC1, XRCC5, ETS2, ANKRD24, SPINK4, PILRB,
TRPS1, OPTN, GFI1B, DPF1, TJAP1, SOX6, LRRC28, MEPCE, MTIF2, OBI1, SMU1, VAV1, PHLDB1, RIF1, SHOX2, BATF3, HNRNPH2, PTH2, FAM107B, MCCC1, TBX3, KRTAP16-1, PAPPA2, ARLN, TEP1,
SLC1A4, SDC2, ZMYM3, DENR, MKRN3, STAU1, TRAPPC12, DICER1, LRRC37A3, LAX1, KLK10, MESP2, RCC2, GATA5, U2AF2, GABBR1, RNFT2, KDM2B, ID2, LCTL, AQP8, BET1L, FOXK1, SMG1, SMARCD3,
GALNT6, FBLL1, ARPC5, NUDT5, CYREN, NCOA7, ZNF512B, SIPA1, XXYLT1, NINJ2, SLC7A6, CCDC83, BRD7, PPP4R3B, NIF3L1, AP4B1, ZNF521, MAGEF1, HDDC2, AVL9, MYOM2, NIPA1, TMEM160, KLF7, HJV,
TMEM176A, FAH, MRPL36, ARL4A, RNF8, SLC25A10, ENC1, NONO, SSBP1, TDRD9, ELN, MET, LYPD3, NAA20, SCCPDH, EPC1, ZNF114, PPIL3, KCNK15, ZFPM2, TNFAIP3, RBPJL, EEF1AKMT4-ECE2, RAD51AP2, NEXN,
DACH1, LDAH, CHCHD10, GOSR1, NIPSNAP2, EEF1AKMT4, ANGPTL4, SPINT2, NELFCD, CREM, TRIO, ZNF580, CA8, GPC5, IRF6, SAA1, OR6V1, SIRT1, ZNF484, NEK1, BLCAP, CSNK1A1, SCUBE3, EN1, SCRT2,
IST1, LAMP1, GLYAT, IQGAP2, ZNF180, SUB1, ARHGEF6, PRMT6, ALX4, KCTD3, ZNF30, RPL41, PRRG2, ZNF184, CELF3, TRAPPC9, ZMYND8, TIMELESS, RSPO3, SLCO2B1, MYOM3, CLSTN3, ZNF710, CCNI, STAG3,
POU6F1, CCDC73, ITGAM, SOD1, DKKL1, CATSPERG, E2F3, TSPAN18, SEZ6L, SLC25A6, ACOT13, ZNF764, PRMT9, GMFB, ARL5C, ARHGAP11B, MSANTD4, ATL2, TBX15, PLXDC1, SLA, ZCWPW1, TEX11, HOXC13, CYP2B6,
TYRO3, KCTD19, PGAP1, LIMS2, ZNF300, ASPHD2, POLD3, ZC2HC1C, WNK1, STK10, ZNF493, NFKBIL1, P3H3, BAIAP2L1, AMPD3, CT45A1, MROH7, ATP6V1G2-DDX39B, STX2, XPNPEP2, BPNT1, SLC35F5, PACRGL, LZTS1, LMNB2,
TAF1D, SELL, HBD, APCDD1L, BRSK1, BTN2A2, MAPKAPK2, AJUBA, PRCC, EPOR, KLF5, PARS2, UGP2, RBMS2, HTR3D, FKSG49, AMIGO2, GRIK5, DNM2, CDKN2C, ZYG11B, ANPEP, ZNF528, MTA2, POLR3H,
CACNA1A, PLEKHA4, MINK1, ZMIZ2, PHC2, FAM241B, SEL1L3, TFPI, SEMA3F, PARP12, ZNF385A, GFY, CRKL, FBXL2, ZFP64, ITPR2, SLC17A1, CLMN, MME, RPF1, ARHGEF1, PTCH1, C10orf53, IDS, ACVR2A,
CUL2, PAPLN, SNRNP27, TUBB8, SCARB1, ECE2, NOX5, PCNX2, CMPK2, TG, NR2F1, RAB13, UBTD2, ZBTB20, TLK1, NCBP3, PHC1, SGK1, POLE3, STC2, ZCCHC24, MUC16, RIC8A, FST, TNFRSF10B,
ZNF358, GALNT11, OR7G3, ZNF200, CAMKK2, PRR7, TRIM69, HOXD3, GPR78, HOXB3, PDE7A, PCED1B

Transcription factor: ZNF512 (zinc finger protein 512)
